# GACUGAA

Organism: Gallus gallus
Source: miEAA, miRBase Seed family mature

microRNAs (1):
- gga-miR-12293-3p
